Transcription factor: ZNF565 (zinc finger protein 565)
Species: Homo sapiens
Database: ChEA3 tissue library, breast
Content: genes co-expressed with the factor in samples of this tissue

Co-expressed genes (300):
TBC1D3P3, TRBV11-3, RP11-174O3.4, RP11-84O12.2, RWDD2A, TRBV6-8, RP11-340I6.5, FBP2, RPL7P53, CLRN1, ANKMY1, ITGAD, IGKV3D-31, MEP1B, UBE3D, SAXO5, EVPLL, CYP4F60P, CTD-2151A2.2, AC004911.2, TBC1D3P4, RP11-544A12.5, SNRPCP6, VN1R6P, AC074367.1,
OR2W6P, RP11-434D2.11, PIGFP3, AIFM1P1, TSBP1, RP11-140I16.2, RP11-208C17.4, TSEN15P1, RP11-366M4.12, RPL19P1, CTBP2P5, RP11-168P6.2, GRM8, DRP2, CDCA4P3, ELK1P1, PCNPP2, RP11-552J9.6, RP11-263I1.1, RP11-270B14.1, STATH, OR4U1P, CASP1P1, RBPJP7, MTCYBP15,
GAPDHP57, RP11-172C16.5, RP4-533D7.3, TGM6, HNRNPKP3, RP11-235D19.2, SPHAR, RP11-81A1.3, RP11-700E23.3, AC073464.4, RPS3AP39, UBE2DNL, AC007064.25, FAM43B, USP17L19, OR2AG2, MTND6P7, RP13-177J6.1, RP13-177J6.2, RP11-548K12.9, BRDTP1, IQSEC3P1, LRP4, H3P44, SHC1P2,
OR7E145P, SPATA31A5, OR8B10P, CNN2P6, TEP1, MTND4P19, CUL4AP1, RP11-323I15.3, OR8B3, MTCYBP27, CNN2P8, RPL7P14, RP11-652G5.1, OR5B1P, SGF29, RPS27P1, DCLK3, OFD1P6Y, RP11-34H11.6, PAICSP2, RP11-134G8.2, MPST, CROCCP5, WDR70, RP11-359H3.4,
IZUMO3, RP11-498D10.8, RP11-170L3.6, RP11-235E17.5, TPMT, RP11-375A20.1, IGHV3OR16-15, CMA1, AC084121.17, CORO2B, GRK7, CASP1P2, MYO1A, OR5B15P, RP11-638I8.1, IKZF4, RDM1, FKBP4P1, SEC14L4, RFT1, RBPJP2, CH17-38B12.4, GDPD3, ZFYVE19, RP11-665E10.1,
LYZL4, YBX1P8, FKBP4P7, OR8B2, TRIM51HP, CARINH, DMRTC2, RPL23AP84, RP11-702C7.1, CTD-2089O24.2, OR2B8, GAGE12C, GAGE12D, RPL23AP76, TRAV12-2, RP11-434D2.10, AC074019.2, PAICSP3, ELAVL4, RP11-160N1.8, RP11-1348G14.7, MAPK10, SLX9P3, ZNF800, CD33,
AP000687.1, IAPP, TRBV7-2, NTF6A, RPL23AP83, PRM1, MTND6P15, C20orf202, RP11-310N16.1, DIRAS2, C19orf81, RP11-1166P10.6, AK3P4, ASS1P5, CTC-559E9.12, RP11-159H22.1, SLC10A3, OR8A1, RP4-673D20.3, USP41P, CYP11B2, RP11-586D19.1, MAPK6P4, RNF121, CACNA1G,
RPS17P14, RP11-219H23.2, RP11-15H7.2, RPL7P48, HSPA8P16, XXBAC-BPG248L24.12, RP11-562A8.1, RP11-254A17.1, RBPJP6, AKT2, RP13-383K5.4, IMMP1L, FRRS1L, AOX2P, TSPAN16, ZDHHC11, FBXO11, KRT3, OR8D2, RP11-136I13.1, RPL7L1P1, RP4-604G5.3, LIPI, RP11-566K19.8, OR5L2,
TOMM20P4, NEDD9, RP11-198M15.1, CLIC4P3, RPS7P5, PRPSAP1, TBP, RP11-139E19.2, H1-8, BPIFA3, RP11-40G16.1, QRFP, SLC6A18, OR13J1, CDH16, IGHV1-24, CRTC1, SLC25A47P1, ZMYND19P1, HMGB1P8, PROK1, RP11-101E19.8, SIAH1, USP6, RP13-672B3.2,
GXYLT1P5, CFL1P8, TMEM179, SHLD1, RP11-216M21.8, NUAK2, GPR149, RPL7P51, STOML1, RPL3P2, ZNF584, PRAC2, TAGLN2, CHCHD4P5, CTD-2033D24.2, AC011380.8, GPHB5, SCN2B, JPH3, RP11-791G16.2, LCN8, RABGEF1, GPC5, DBX1, RPL23AP3,
RP11-10F11.3, LUZP2, UPK3BP1, KRT18P14, PITX3, RPL7P16, ACTL7A, CYP4F9P, CYP4F32P, HTR1A, RP1-144C9.2, NAP1L4P2, FAM25BP, SOX3, KRTAP10-12, CTBP2P3, ANKRD60, FKBP4P8, CNN2P1, IFNA5, AC006326.3, RP11-158O16.1, RPL23AP45, SLC22A11, RP11-305L7.5,
RPL30P6, RP11-457P14.6, RP11-12D5.3, TMEM38A, OR9A3P, RP11-336N8.1, AC016696.1, TSEN15P3, TERB1, RP11-113D6.3, SYF2P1, NKX6-1, OR10B1P, KRTAP9-12P, PPY, RP11-347H15.6, PRSS3P5, WBP1LP11, TOMM22P3, FTLP16, AL356806.3, MYO1H, RP11-788A1.1, FBXO5, YAF2
